XRCC4 (X-ray repair cross complementing 4) (part 2 of 2)
Homo sapiens, TFLink, small- and large-scale evidence

Targets, continued:
NCOR2, NCSTN, NDC1, NDC80, NDE1, NDFIP1, NDFIP2, NDOR1, NDRG1, NDST2, NDUFA10, NDUFA12, NDUFA13, NDUFA3, NDUFA6, NDUFA7, NDUFA9, NDUFAF3, NDUFAF4, NDUFAF6, NDUFAF7, NDUFB1, NDUFB2, NDUFB3, NDUFB5,
NDUFB6, NDUFB7, NDUFB9, NDUFC2, NDUFC2-KCTD14, NDUFS1, NDUFS2, NDUFS3, NDUFS4, NDUFS5, NDUFS7, NDUFV1, NDUFV3, NEBL, NECAP1, NECAP2, NECTIN1, NECTIN4, NEDD1, NEDD4L, NEDD8, NEDD8-MDP1, NEK1, NEK2, NEK4,
NEK7, NEK9, NELFA, NELFE, NEMP1, NET1, NEURL2, NF1, NFASC, NFE2L2, NFIB, NFKBIB, NFKBIL1, NFKBIZ, NFS1, NFX1, NFYC, NGDN, NGLY1, NHLRC2, NHLRC3, NHP2, NID2, NIF3L1, NIP7,
NIPA2, NIPAL3, NIPSNAP1, NIPSNAP2, NIT1, NKAP, NKAPD1, NKIRAS1, NLE1, NLRC5, NMB, NMD3, NME1, NME2, NME3, NME6, NMNAT1, NMT1, NNMT, NOA1, NOAZFP, NOB1, NOC4L, NOL10, NOL11,
NOL4L, NOL8, NOL9, NOLC1, NOP16, NOP2, NOP58, NOP9, NOSIP, NOTCH1, NPC1, NPDC1, NPHP1, NPLOC4, NPM3, NPR1, NPR3, NPRL2, NPY5R, NQO1, NR1D2, NR1H2, NR2C2, NR2F1, NR2F2,
NR2F6, NR3C1, NR3C2, NR4A2, NR4A3, NR5A2, NR6A1, NRARP, NRDC, NRG4, NRXN2, NSA2, NSD2, NSD3, NSG2, NSL1, NSMCE2, NSMCE3, NSMCE4A, NSRP1, NSUN2, NSUN4, NSUN5, NSUN6, NT5DC3,
NT5E, NTMT1, NTPCR, NTRK1, NUAK2, NUBP1, NUBP2, NUBPL, NUCB2, NUCKS1, NUDC, NUDCD1, NUDCD3, NUDT1, NUDT17, NUDT2, NUDT5, NUDT6, NUDT9, NUF2, NUFIP1, NUP107, NUP133, NUP153, NUP155,
NUP160, NUP205, NUP214, NUP37, NUP42, NUP50, NUP54, NUP85, NUP93, NUSAP1, NVL, NXF1, NXT1, NXT2, OAZ3, OCIAD1, OCIAD2, ODAD1, ODAD4, ODR4, OFD1, OGDH, OIP5, OLA1, OMA1,
OPA1, OR4D2, ORC1, ORC3, ORC4, ORC6, ORMDL1, ORMDL3, OSBPL1A, OSBPL6, OSBPL7, OSBPL8, OSCAR, OSGEP, OSGEPL1, OST4, OSTC, OTUD6B, OTULIN, OVGP1, OXCT1, OXNAD1, OXSM, OXSR1, OXTR,
P4HA2, P4HB, P4HTM, PAAF1, PABIR1, PABIR3, PABPC1, PABPN1, PACRGL, PACS1, PAFAH1B3, PAFAH2, PAGR1, PAIP2, PAK1IP1, PAK4, PALD1, PALS1, PAM, PAN2, PANK2, PAPSS1, PAPSS2, PAQR3, PAQR4,
PARD6A, PARG, PARK7, PARN, PARP2, PARP8, PARPBP, PARS2, PARVB, PASK, PATL1, PAWR, PAXBP1, PAXX, PBX2, PCBP1, PCBP4, PCDH9, PCDHGA11, PCDHGC4, PCGF1, PCID2, PCK2, PCLAF, PCM1,
PCMTD1, PCMTD2, PCNA, PCNP, PCNT, PCNX2, PCNX4, PCSK4, PCSK5, PCTP, PCYOX1L, PCYT1A, PDCD10, PDCD2, PDCD6, PDCD6IP, PDCD7, PDE4B, PDE6D, PDE7A, PDE8A, PDHA1, PDHX, PDIA4, PDIK1L,
PDS5A, PEAK1, PEAR1, PEF1, PELP1, PEMT, PET100, PET117, PEX1, PEX10, PEX11B, PEX12, PEX13, PEX2, PEX26, PEX3, PEX39, PEX6, PFAS, PFDN1, PFKFB2, PFKM, PFKP, PGAM1, PGAP4,
PGBD2, PGBD4, PGGT1B, PGR, PGS1, PHACTR4, PHAX, PHB2, PHF1, PHF12, PHF14, PHF20L1, PHF23, PHF3, PHF5A, PHF7, PHGDH, PHIP, PHLDA1, PHLDA3, PHOSPHO2, PHPT1, PHRF1, PHTF2, PIBF1,
PIDD1, PIERCE1, PIERCE2, PIGA, PIGG, PIGK, PIGM, PIGN, PIGO, PIGP, PIGS, PIGT, PIGU, PIH1D1, PIH1D2, PIK3C2A, PIK3CA, PIK3R1, PIK3R4, PIKFYVE, PIN1, PINX1, PIP5KL1, PIPOX, PISD,
PITHD1, PITPNB, PITX1, PIWIL2, PIWIL3, PKD1, PKIB, PKIG, PKM, PKMYT1, PKN2, PKN3, PKNOX1, PLA2G6, PLAA, PLCG1, PLD1, PLEKHA1, PLEKHA3, PLEKHG1, PLEKHG4, PLEKHG5, PLEKHM3, PLIN3, PLK2,
PLK4, PLOD1, PLPP6, PLXDC1, PLXNB2, PMM1, PMPCA, PMPCB, PMS1, PMVK, PNKD, PNKP, PNO1, PNP, PNPLA4, PNPLA6, PNPO, PNPT1, PNRC2, POC5, PODNL1, POFUT4, POGZ, POLA1, POLB,
POLD3, POLDIP2, POLDIP3, POLE3, POLE4, POLG, POLG2, POLI, POLK, POLQ, POLR1C, POLR1F, POLR1H, POLR2A, POLR2B, POLR2E, POLR2F, POLR2I, POLR2K, POLR3B, POLR3C, POLR3E, POLR3F, POLR3G, POLR3K,
POM121, POM121C, POMT1, POMT2, POMZP3, POP4, POP7, POT1, POU2F1, PPAN, PPFIA1, PPFIBP2, PPHLN1, PPIA, PPIG, PPIH, PPIL2, PPIL3, PPIL4, PPIP5K2, PPM1A, PPM1B, PPM1K, PPM1L, PPOX,
PPP1R10, PPP1R11, PPP1R12B, PPP1R15B, PPP1R35, PPP1R7, PPP2CB, PPP2R2D, PPP2R3B, PPP2R3C, PPP2R5A, PPP2R5B, PPP2R5C, PPP3CA, PPP3CB, PPP3CC, PPP3R1, PPP4C, PPP4R1, PPP4R2, PPP4R3A, PPP4R3B, PPP5C, PPP6C, PPP6R1,
PPP6R3, PPT2, PPWD1, PRC1, PRCC, PRCP, PRDM1, PRDM11, PRDM4, PRDM6, PRDX6, PREB, PRELID2, PRELID3B, PREPL, PREX1, PRIM1, PRKAB1, PRKACA, PRKAG1, PRKAR1A, PRKCH, PRKDC, PRKRIP1, PRMT2,
PRMT3, PRMT5, PRMT7, PRMT9, PRNT, PROK1, PRORP, PROSER1, PROSER3, PROX1, PRPF18, PRPF3, PRPF31, PRPF38A, PRPF38B, PRPF40A, PRPF6, PRPSAP1, PRPSAP2, PRR11, PRR12, PRR14, PRR15, PRR27, PRR3,
PRR34, PRR7, PRRC2A, PRRC2C, PRRG2, PRRG4, PRRT1, PRRT2, PRRT4, PRUNE1, PRXL2C, PSAT1, PSIP1, PSKH1, PSMA2, PSMA6, PSMB4, PSMB6, PSMB7, PSMC2, PSMC3, PSMC3IP, PSMC5, PSMD1, PSMD13,
PSMD14, PSMD3, PSMD6, PSMD8, PSME2, PSME3, PSME3IP1, PSMF1, PSMG1, PSMG2, PSMG3, PSORS1C1, PSPH, PSTK, PSTPIP2, PTAR1, PTCD2, PTDSS2, PTGES2, PTGES3, PTGES3L, PTGR1, PTK2, PTK6, PTK7,
PTMA, PTOV1, PTP4A1, PTP4A2, PTPMT1, PTPN11, PTPN12, PTPN14, PTPN21, PTPN23, PTPN4, PTPRM, PTRH2, PUF60, PUM1, PUM3, PURB, PURG, PUS10, PUS3, PUSL1, PVR, PWP1, PYCR3, PYGO2,
PYROXD1, QPCTL, QRICH1, QRSL1, QTRT2, R3HCC1, R3HCC1L, R3HDM2, RAB10, RAB11B, RAB18, RAB1A, RAB21, RAB26, RAB27B, RAB29, RAB2B, RAB35, RAB37, RAB3GAP1, RAB3GAP2, RAB5A, RAB5IF, RAB7A, RAB8A,
RAB8B, RABEPK, RABGAP1L, RABGGTA, RABGGTB, RABIF, RABL3, RABL6, RAC3, RAD1, RAD17, RAD18, RAD21, RAD23A, RAD50, RAD51AP1, RAD51C, RAD52, RAD9B, RAE1, RAET1E, RAF1, RAG1, RALBP1, RALGDS,
RANBP1, RANBP17, RANBP2, RANBP6, RANGAP1, RAP1GDS1, RAP2A, RAPGEF3, RAPGEF5, RAPGEF6, RARS2, RASAL2, RASEF, RASGRF1, RASL11A, RASSF8, RAVER1, RB1, RB1CC1, RBBP5, RBBP6, RBBP8, RBL1, RBM14, RBM15,
RBM15B, RBM18, RBM19, RBM22, RBM25, RBM27, RBM28, RBM34, RBM39, RBM42, RBM45, RBM47, RBM48, RBM6, RBM7, RBM8A, RBMX2, RBMXL1, RBPJ, RBSN, RC3H2, RCC1, RCCD1, RCE1, RCOR3,
RECQL, RECQL4, RECQL5, REEP3, REEP4, REEP6, REL, RELCH, RELL1, REPIN1, RETREG2, REV1, REX1BD, REXO2, REXO4, REXO5, RFC1, RFC3, RFT1, RFX1, RFX3, RGS14, RGS16, RGS17, RGS2,
RGS5, RHBDD3, RHEBL1, RHOA, RHOT1, RIC1, RIC8A, RIC8B, RICTOR, RIMOC1, RIN1, RING1, RINT1, RIOK3, RITA1, RLF, RLIG1, RMDN1, RMDN3, RMND1, RNASE4, RNASEH1, RNASEH2B, RNASEK-C17orf49, RNASEL,
RND3, RNF115, RNF121, RNF130, RNF138, RNF139, RNF14, RNF141, RNF145, RNF146, RNF166, RNF182, RNF187, RNF19A, RNF216, RNF220, RNF31, RNF38, RNF39, RNF4, RNF44, RNF6, RNF7, RNF8, RNH1,
RNMT, RNPEP, RNPS1, RO60, ROBO1, ROBO3, ROMO1, RPA2, RPA3, RPAP2, RPE, RPF1, RPGRIP1L, RPIA, RPL10A, RPL11, RPL13A, RPL14, RPL15, RPL18, RPL18A, RPL21, RPL22, RPL22L1, RPL23,
RPL23A, RPL24, RPL26, RPL27A, RPL28, RPL29, RPL3, RPL30, RPL31, RPL32, RPL34, RPL36, RPL37, RPL38, RPL39, RPL4, RPL5, RPL6, RPL7L1, RPL8, RPL9, RPLP0, RPLP1, RPLP2, RPN1,
RPN2, RPP14, RPP21, RPP30, RPRD1A, RPRD1B, RPRD2, RPS13, RPS14, RPS15, RPS15A, RPS17, RPS19, RPS2, RPS20, RPS21, RPS25, RPS26, RPS27, RPS27A, RPS27L, RPS28, RPS29, RPS3, RPS3A,
RPS4X, RPS6KB2, RPS7, RPS8, RPTOR, RPUSD2, RPUSD4, RRAGA, RRAS, RRM1, RRP1, RRP12, RRP15, RRP1B, RSAD1, RSL24D1, RSPH14, RSPH3, RSPRY1, RSRC1, RSRC2, RSRP1, RTCB, RTF1, RTF2,
RTN4, RTN4IP1, RTRAF, RTTN, RUSC1, RUSF1, RUVBL1, RWDD1, RWDD4, RXRB, RYBP, S100A1, S100A10, S100A13, S100A14, S100A2, S100A6, S100A8, S100PBP, SAE1, SAFB, SAFB2, SAMD12, SAMD13, SAMTOR,
SAP130, SAP30, SAP30BP, SAP30L, SAR1B, SARAF, SART1, SASS6, SATB2, SAXO1, SAYSD1, SBDS, SBNO2, SCAF1, SCAF11, SCAI, SCAMP4, SCAND1, SCAND3, SCD, SCFD1, SCFD2, SCN8A, SCNM1, SCNN1A,
SCNN1B, SCO1, SCOC, SCYL2, SCYL3, SDCCAG8, SDE2, SDHA, SDHAF3, SEC11A, SEC11C, SEC13, SEC22A, SEC22B, SEC23IP, SEC31A, SEC61G, SECISBP2, SELENOF, SELENOH, SELENOI, SELENOK, SELENOM, SELENOT, SELL,
SEMA3A, SEMA3B, SEMA6A, SENP1, SENP2, SENP3, SENP5, SEPTIN1, SERAC1, SERBP1, SERP1, SERPINB11, SERPINB8, SERPINE2, SERPINI1, SERTAD2, SERTAD3, SESN1, SESN2, SESTD1, SET, SETD1A, SETD2, SETD3, SETD6,
SETDB2, SF1, SF3A1, SF3A3, SF3B1, SF3B2, SF3B3, SF3B5, SF3B6, SFN, SFR1, SFSWAP, SFXN2, SGK3, SGMS1, SGMS2, SGO1, SGPL1, SGTA, SH2B1, SH2D3A, SH2D5, SH3BGRL3, SH3BP2, SH3BP4,
SH3BP5L, SH3GLB1, SH3RF2, SH3TC1, SH3YL1, SHARPIN, SHB, SHC4, SHKBP1, SHLD3, SHOC1, SHPRH, SHQ1, SHROOM3, SIAE, SIAH1, SIDT2, SIKE1, SIL1, SIMC1, SIRAL1, SIRT2, SIRT3, SIRT4, SIRT6,
SIVA1, SKA2, SKAP2, SKIC2, SKIC3, SKIC8, SKIL, SKP1, SKP2, SLAMF9, SLBP, SLC10A7, SLC12A2, SLC12A9, SLC16A3, SLC16A6, SLC16A7, SLC19A1, SLC19A2, SLC1A3, SLC1A4, SLC20A2, SLC22A4, SLC22A5, SLC23A1,
SLC24A1, SLC25A10, SLC25A16, SLC25A17, SLC25A19, SLC25A21, SLC25A23, SLC25A3, SLC25A32, SLC25A33, SLC25A35, SLC25A36, SLC25A46, SLC25A5, SLC25A51, SLC25A6, SLC26A2, SLC27A2, SLC27A5, SLC27A6, SLC2A5, SLC30A10, SLC30A5, SLC30A7, SLC30A9,
SLC31A1, SLC33A1, SLC35A3, SLC35A4, SLC35A5, SLC35B1, SLC35B3, SLC35B4, SLC35E1, SLC35E2B, SLC35E3, SLC35F3, SLC35F5, SLC35H1, SLC36A4, SLC38A2, SLC38A6, SLC39A13, SLC39A3, SLC39A7, SLC39A8, SLC39A9, SLC3A2, SLC41A2, SLC44A1,
SLC46A1, SLC4A10, SLC4A1AP, SLC4A2, SLC50A1, SLC60A1, SLC67A1, SLC68A1, SLC71A1, SLC71A2, SLC71A3P, SLC7A6, SLC7A6OS, SLC7A7, SLC9A6, SLC9B1, SLC9D1, SLF1, SLFN12, SLIRP, SLITRK5, SLTM, SLU7, SLX4IP, SLX9,
SMAD1, SMAD2, SMARCA4, SMARCAD1, SMARCB1, SMARCC2, SMARCD2, SMARCD3, SMC3, SMC4, SMC5, SMCR8, SMG5, SMG7, SMG8, SMIM10L1, SMIM12, SMIM15, SMIM19, SMIM29, SMIM30, SMNDC1, SMOX, SMPD4, SMU1,
SMYD3, SNAP23, SNAP47, SNAPC2, SNAPC4, SNAPC5, SNAPIN, SNCG, SNF8, SNIP1, SNRNP200, SNRNP25, SNRNP27, SNRNP35, SNRNP70, SNRPA, SNRPA1, SNRPB, SNRPB2, SNRPC, SNRPD1, SNRPD2, SNRPD3, SNRPE, SNRPF,
SNRPG, SNTA1, SNTB2, SNW1, SNX1, SNX10, SNX12, SNX13, SNX15, SNX17, SNX19, SNX22, SNX3, SNX31, SOCS2, SOCS4, SOD2, SOD3, SON, SORBS1, SOS1, SOX13, SOX7, SP140L, SP4,
SP8, SPA17, SPACA9, SPAG1, SPAG7, SPAG9, SPART, SPAST, SPATA12, SPATA24, SPATA33, SPATA7, SPATS2, SPC25, SPCS1, SPCS3, SPDL1, SPG7, SPHK1, SPHK2, SPICE1, SPINT2, SPNS1, SPRED1, SPRED2,
SPRY1, SPRY2, SPRYD4, SPRYD7, SPSB3, SPTLC1, SPTY2D1, SQOR, SQSTM1, SRA1, SRD5A1, SREBF2, SREK1, SREK1IP1, SRFBP1, SRGAP3, SRM, SRP14, SRP19, SRP54, SRP72, SRPRA, SRPRB, SRRD, SRRM1,
SRRM2, SRRM5, SRRT, SRSF1, SRSF11, SRSF2, SRSF7, SRSF9, SS18L1, SSBP1, SSBP2, SSNA1, SSR2, SSR3, SSU72, ST13, ST6GALNAC6, ST7L, STAM, STAM2, STAMBP, STARD13, STARD7, STAT1, STAT3,
STAT6, STEEP1, STIM2, STIP1, STK10, STK11IP, STK16, STK3, STK32A, STK32C, STK40, STOM, STOML1, STOML2, STPG1, STPG2, STRADB, STRIP1, STT3A, STX16, STX16-NPEPL1, STX18, STX3, STYXL1, SUB1,
SUCLG1, SUCO, SUGCT, SUGP1, SUGT1, SULF2, SUMF1, SUN2, SUPT3H, SUPT6H, SUPT7L, SUPV3L1, SURF1, SURF2, SUV39H2, SVIL, SWT1, SYAP1, SYMPK, SYNCRIP, SYNE1, SYNGR4, SYPL2, SYT12, SYTL1,
SZRD1, TAB2, TACC2, TACC3, TACO1, TADA1, TAF11, TAF12, TAF13, TAF15, TAF1A, TAF1B, TAF1D, TAF2, TAF5L, TAF6, TAF9, TAGLN2, TAL1, TANC1, TANGO6, TAOK1, TAPT1, TARBP1, TARBP2,
TARDBP, TARS1, TARS2, TAS1R1, TATDN1, TATDN3, TBC1D14, TBC1D19, TBC1D2, TBC1D22A, TBC1D23, TBC1D31, TBC1D4, TBC1D8, TBCB, TBCC, TBCCD1, TBCD, TBCE, TBCK, TBL1X, TBL2, TBL3, TBP, TBX19,
TBX3, TBX6, TCAF1, TCAIM, TCEA2, TCF12, TCF19, TCHP, TCOF1, TCP1, TCP11L1, TCTA, TCTN3, TDP1, TDP2, TDRD3, TDRD7, TDRKH, TECPR1, TEDC1, TEFM, TEKT3, TENM2, TENM4, TERF2IP,
TEX10, TEX14, TEX22, TEX9, TFAP2A, TFDP1, TFIP11, TFPI2, TFPT, TGFB1I1, TGM2, TGOLN2, THADA, THAP10, THAP2, THAP4, THAP7, THBS3, THEM4, THEM6, THNSL1, THOC1, THOC3, THOC5, THOC6,
THOC7, THRAP3, THTPA, THUMPD1, THUMPD2, THUMPD3, THYN1, TIA1, TIAL1, TIGD1, TIGD4, TIGD6, TIGD7, TIMELESS, TIMM10B, TIMM13, TIMM21, TIMM22, TIMM23B, TIMM29, TIMM44, TIMM50, TIMM8A, TIMM9, TINF2,
TIPARP, TIPIN, TJAP1, TJP2, TJP3, TKFC, TLE3, TLE4, TLK1, TLL2, TLN1, TLN2, TLNRD1, TLR2, TM2D1, TM2D2, TM2D3, TM9SF4, TMA16, TMBIM1, TMBIM6, TMCC2, TMCO4, TMED1, TMED2,
TMED5, TMED9, TMEM101, TMEM106B, TMEM106C, TMEM108, TMEM126A, TMEM127, TMEM128, TMEM129, TMEM138, TMEM147, TMEM151B, TMEM156, TMEM160, TMEM167B, TMEM17, TMEM175, TMEM179B, TMEM18, TMEM183A, TMEM184C, TMEM203, TMEM208, TMEM209,
TMEM214, TMEM218, TMEM222, TMEM230, TMEM231, TMEM232, TMEM237, TMEM242, TMEM243, TMEM254, TMEM258, TMEM259, TMEM26, TMEM260, TMEM267, TMEM39A, TMEM41A, TMEM50B, TMEM60, TMEM69, TMEM70, TMEM71, TMEM79, TMEM9B, TMPO,
TMPPE, TMTC3, TMX1, TMX2, TMX3, TNFRSF10C, TNFRSF10D, TNFSF15, TNK2, TNKS, TNNT1, TNNT2, TNPO1, TNPO3, TNRC18, TNRC6B, TNS4, TOE1, TOMM22, TOMM40, TOMM40L, TOMM5, TOMM6, TOMM7, TOMM70,
TOP1MT, TOP3A, TOP3B, TOR1AIP1, TOR3A, TOX4, TP53, TP53I3, TP53RK, TPBG, TPD52, TPD52L2, TPM3, TPP1, TPP2, TPR, TPRA1, TPRKB, TPT1, TRAF2, TRAF3IP2, TRAF4, TRAF7, TRAK2, TRAP1,
TRAPPC10, TRAPPC11, TRAPPC12, TRAPPC13, TRAPPC2, TRAPPC2B, TRAPPC2L, TRAPPC3, TRAPPC4, TRAPPC5, TRAPPC8, TRDMT1, TREX1, TREX2, TRIAP1, TRIB1, TRIB3, TRIM13, TRIM15, TRIM2, TRIM23, TRIM24, TRIM25, TRIM27, TRIM28,
TRIM29, TRIM36, TRIM37, TRIM39, TRIM41, TRIM47, TRIM52, TRIM59, TRIO, TRIOBP, TRIP11, TRIP12, TRIP4, TRIR, TRIT1, TRMO, TRMT1, TRMT10A, TRMT10C, TRMT13, TRMT1L, TRMT2A, TRMT44, TRMT5, TRMT61A,
TRMT61B, TRMU, TRNAU1AP, TROAP, TRPM7, TRPM8, TRPS1, TRUB1, TSACC, TSC1, TSEN15, TSEN2, TSEN54, TSFM, TSG101, TSLIG2, TSLIG3A, TSLIG3B, TSN, TSNARE1, TSNAX, TSNAX-DISC1, TSPAN10, TSPAN13, TSPO,
TSSC4, TSSK6, TTC1, TTC14, TTC19, TTC21B, TTC23, TTC24, TTC3, TTC32, TTC4, TTC5, TTC7A, TTF1, TTI1, TTLL11, TTLL4, TTLL5, TTPAL, TUBA1B, TUBG2, TUBGCP3, TUBGCP4, TUBGCP5, TUBGCP6,
TUFM, TULP3, TUT1, TUT4, TUT7, TVP23B, TWF1, TXLNG, TXN2, TXNDC15, TXNL1, TXNL4A, TXNL4B, TXNRD1, TYMS, TYW1, TYW1B, TYW2, TYW5, U2AF1, U2AF2, U2SURP, UAP1, UBA1, UBA2,
UBA3, UBA5, UBA52, UBAC1, UBAC2, UBALD1, UBAP2, UBAP2L, UBB, UBC, UBE2B, UBE2D3, UBE2E2, UBE2E3, UBE2F, UBE2F-SCLY, UBE2G2, UBE2I, UBE2L5, UBE2M, UBE2Q1, UBE2R2, UBE2S, UBE2T, UBE2V1,
UBE3B, UBE3D, UBE4A, UBL3, UBLCP1, UBN2, UBQLN1, UBR2, UBR4, UBR7, UBXN2A, UBXN2B, UBXN7, UBXN8, UCHL5, UFC1, UFL1, UFSP2, UGDH, UGP2, UHMK1, UHRF2, UIMC1, UMPS, UNC50,
UNK, UPP1, UQCC1, UQCC3, UQCC4, UQCC6, UQCR11, UQCRB, UQCRC1, UQCRC2, URB1, URM1, UROD, USF1, USO1, USP14, USP16, USP17L24, USP18, USP2, USP20, USP22, USP24, USP28, USP3,
USP30, USP31, USP33, USP36, USP38, USP4, USP40, USP42, USP45, USP48, USP54, USP8, USPL1, UTP11, UTP14A, UTP15, UTP18, UTP23, UTP25, UTP3, UXT, VAC14, VAMP3, VAMP8, VAPA,
VARS2, VAV2, VCL, VCPKMT, VDAC3, VIM, VIPAS39, VIRMA, VMA12, VMA21, VMP1, VPS13B, VPS18, VPS25, VPS28, VPS29, VPS35, VPS37A, VPS37C, VPS41, VPS45, VPS4B, VPS50, VPS51, VPS53,
VPS72, VPS8, VPS9D1, VRK1, VRK2, VRK3, VRTN, VSNL1, VTA1, VTCN1, VTI1A, VWDE, WARS2, WASHC4, WASHC5, WASL, WBP4, WDFY1, WDHD1, WDPCP, WDR1, WDR11, WDR17, WDR18, WDR24,
WDR27, WDR36, WDR38, WDR4, WDR41, WDR43, WDR5, WDR53, WDR5B, WDR7, WDR70, WDR74, WDR75, WDR81, WDR82, WDR87, WDR89, WDR90, WDTC1, WFDC3, WHAMM, WHR1, WIPF2, WIZ, WNK1,
WRAP53, WSB1, WTAP, WWOX, WWP1, WWTR1, XAB2, XPC, XPNPEP1, XPNPEP3, XPO4, XPO5, XPO6, XPOT, XRCC1, XRCC2, XRCC3, XRCC5, XRCC6, XRN1, XTBD1, XXYLT1, YARS1, YBEY, YBX3,
YIPF1, YIPF2, YIPF3, YIPF5, YIPF6, YIPF7, YJU2, YJU2B, YME1L1, YOD1, YTHDC1, YTHDC2, YTHDF2, YWHAE, YWHAZ, YY1AP1, ZAR1L, ZBED1, ZBED3, ZBED4, ZBED5, ZBED6, ZBTB1, ZBTB14, ZBTB17,
ZBTB20, ZBTB25, ZBTB26, ZBTB35, ZBTB37, ZBTB4, ZBTB40, ZBTB41, ZBTB45, ZBTB48, ZBTB5, ZBTB6, ZBTB9, ZC2HC1A, ZC2HC1C, ZC3H10, ZC3H11A, ZC3H13, ZC3H15, ZC3H18, ZC3H3, ZC3H4, ZC3H6, ZC3HAV1L, ZC3HC1,
ZCCHC14, ZCCHC4, ZCCHC7, ZCCHC8, ZCCHC9, ZCRB1, ZCWPW1, ZDHHC12, ZDHHC21, ZDHHC3, ZDHHC4, ZDHHC5, ZDHHC6, ZDHHC7, ZEB1, ZER1, ZFAND2A, ZFAND5, ZFAT, ZFC3H1, ZFHX2, ZFP62, ZFP69, ZFP91, ZFP91-CNTF,
ZFPL1, ZFTRAF1, ZFX, ZFYVE1, ZFYVE16, ZFYVE19, ZFYVE21, ZFYVE28, ZGPAT, ZGRF1, ZKSCAN2, ZKSCAN5, ZMAT2, ZMPSTE24, ZMYM4, ZMYM6, ZNF101, ZNF106, ZNF117, ZNF133, ZNF141, ZNF143, ZNF165, ZNF175, ZNF180,
ZNF181, ZNF184, ZNF189, ZNF19, ZNF2, ZNF200, ZNF202, ZNF205, ZNF212, ZNF213, ZNF217, ZNF225, ZNF23, ZNF230, ZNF232, ZNF235, ZNF236, ZNF24, ZNF250, ZNF251, ZNF26, ZNF260, ZNF263, ZNF266, ZNF267,
ZNF268, ZNF274, ZNF276, ZNF280D, ZNF286A, ZNF3, ZNF304, ZNF311, ZNF326, ZNF337, ZNF34, ZNF346, ZNF35, ZNF354B, ZNF37A, ZNF383, ZNF384, ZNF385A, ZNF391, ZNF394, ZNF398, ZNF407, ZNF41, ZNF420, ZNF425,
ZNF436, ZNF444, ZNF446, ZNF460, ZNF461, ZNF473, ZNF484, ZNF487, ZNF490, ZNF503, ZNF507, ZNF511, ZNF514, ZNF524, ZNF529, ZNF540, ZNF543, ZNF544, ZNF547, ZNF548, ZNF550, ZNF552, ZNF561, ZNF564, ZNF576,
ZNF580, ZNF581, ZNF584, ZNF585B, ZNF589, ZNF592, ZNF593, ZNF609, ZNF614, ZNF616, ZNF623, ZNF627, ZNF628, ZNF644, ZNF646, ZNF653, ZNF654, ZNF668, ZNF670, ZNF670-ZNF695, ZNF674, ZNF687, ZNF688, ZNF704, ZNF706,
ZNF709, ZNF721, ZNF724, ZNF737, ZNF746, ZNF747, ZNF76, ZNF766, ZNF768, ZNF770, ZNF774, ZNF775, ZNF778, ZNF786, ZNF79, ZNF791, ZNF805, ZNF821, ZNF830, ZNF836, ZNF839, ZNF843, ZNF91, ZNFX1, ZNG1B,
ZNG1C, ZNG1E, ZNHIT2, ZNRD2, ZRANB2, ZSCAN21, ZSCAN25, ZSCAN30, ZSCAN5A, ZSWIM7, ZUP1, ZW10, ZWILCH, ZWINT, ZZEF1, ZZZ3
